Disease: Ischaemic cerebral infarction
Species: Homo sapiens
Database: DisGeNET, all sources
UMLS: C1262005
Class: Disease or Syndrome

Score below 0.1, mostly text-mined (6):
- APOB (apolipoprotein B)
- FGB (fibrinogen beta chain)
- PDE4D (phosphodiesterase 4D)
- SFTPD (surfactant protein D)
- TNF (tumor necrosis factor)
- RGMB (repulsive guidance molecule BMP co-receptor b)
